Organism: Mus musculus (genes given as human orthologs)
Source: Harmonizome dataset MPO Gene-Phenotype Associations
Set type: phenotype
Association: gene-phenotype associations from phenotyping studies of knockout mice
Measurement: association by various assays depending on phenotype

Genes (776):
EPB41, IL10, ZC3H12A, CBX7, MAML1, DLL1, ACKR4, CYP19A1, RNASE10, ESR2, LDHA, VTCN1, ITGB2, GAPT, INPP5D, IL5, CHRNA7, SLC4A4, RBP1, JAK2, COL4A3, TET2, MITF, CLEC4G, RAD50,
IRF2, RASGRP1, SOCS1, SPNS2, NFKBIA, CCL13, NLRP6, STK17B, GPI, BBC3, ELMO1, STEAP4, AGR2, LILRB4, ABCG5, SPP1, NR1D2, CLDN18, NEDD4, CNOT3, IGLC1, SELL, ATAD5, E2F1, CARTPT,
RGS1, BCL10, PFKM, PEDS1, CD22, XCL1, ITFG2, MDM4, LRMDA, AIRE, GALNT1, NDFIP1, MYO1G, EPM2A, SETD1A, SPRED1, CDK6, CMKLR1, SLCO1A2, POMT1, FZD9, PNP, GPR15, PLAC8, NPC1,
RIC1, CD3E, LIF, TWSG1, HBZ, P2RX5, MTARC2, HAX1, ADD1, CYP1A1, URI1, TCF12, ZBTB7B, TNIP1, MS4A1, UNC13D, MGAT4B, NEDD4L, CX3CR1, TIMP2, SMPD1, TNFSF13, MPG, CD79A, ADIPOQ,
TGFB1, FBLIM1, CTSK, RHOH, RXFP2, GNAI2, PI16, ACE, BAX, IKZF1, PF4, CCR2, HR, THBS1, G6PC3, LCP2, IL2RG, DUSP4, TIPE2, MECOM, WDR37, ATM, NKX2-3, FCMR, B9D1,
B4GALT1, BCL2, SYTL1, OED, BHLHE40, LIMK2, C1orf198, RASA3, CTNNB1, ZFPM1, DSG3, LDLR, RELA, FOXP2, LTBR, DLK1, PRSS50, BCL2L11, UNC93B1, ITK, KITLG, HSD17B11, CHD7, RIGI, SERPINE1,
THBS2, ITGAD, GALR2, DEF6, PDCD1LG2, NFE2L2, TYROBP, LRRK1, PKLR, GFI1, ESR1, ICOS, FAHD2B, CXCR5, CIITA, CCNB2, LGALS3, IL7R, JAK3, IL10RB, AKAP13, AMPD3, MIR155, UBE2B, MIR181D,
LAG3, CD7, NPR3, TRPV5, TMEM127, PTPN22, MEFV, FOSL2, INS, ITGB5, SEMA4D, CDK5RAP2, IL27RA, TMUB1, AKAP9, CD274, MYO1E, RPA1, IL2, NLRP3, CTSG, CHRNA9, PLA2G4A, PRDM16, TNFRSF21,
PTPN11, TTLL1, SIGLEC1, MYC, BCL3, MRC1, ZNF318, MAPK14, KLHL6, LITAF, RHBDD3, TNFRSF25, PAG1, TRAF1, FBXO7, RUNX3, TIMD4, ALOX15, ADD2, GPR68, NQO1, BMF, AVPR1A, PLAT, FSHR,
VCAM1, HBP1, TBATA, ID1, CARD11, CAMP, NFIL3, MXD1, NCKAP1L, CTSV, PLEKHM2, CLEC2D, TRAF2, DIDO1, DIAPH1, BGLAP, DUSP10, ATP7B, RETREG3, E2F2, TIMP1, CCR5, FFAR2, FLI1, TBX21,
AR, SPHK1, SGPL1, KLF3, THEMIS, SIAE, SLC39A3, ADA, TIMMDC1, IAPP, TLR7, IRS1, SQSTM1, ABCG1, RALB, POSTN, TNFRSF11B, PIK3C2A, ARID4A, SAMSN1, SLC19A2, FASLG, ITPKB, ITGAL, NOD2,
SIPA1, GCNT1, GADD45A, MIR451A, IL15RA, PRF1, HAVCR1, DDX27, PITX3, SETDB1, BACH2, PILRA, CDKN2C, TCF4, GRAP, TPMT, CADM1, TGFBI, RELB, TUSC2, TSPAN33, MTOR, WDTC1, RRAS, RORC,
VCF1, TPP2, PKN1, SOCS3, NFE2, CBL, EPAS1, ABCB1, LEP, PTCRA, CLK1, LNX1, FECH, BLNK, REG3G, NRAS, NSUN2, TOB2, CELSR1, XPA, ADCYAP1, EXOC6, LGMN, SIGLEC8, CD59,
CCR6, KCNJ12, CDH17, CLCN7, B3GNT6, CTLA4, MIR144, COL10A1, GGT1, LILRB3, CD300A, MMP19, TP53BP1, BAG1, IRF4, EPB42, MIR122, SIRT7, EP300, CD36, KDM5A, SLX4, S1PR1, KRAS, ABL1,
RTBDN, FCGR2A, RUNX1, CCR3, DNMT3B, ZBTB46, MARK2, WAS, IFI44, HP1BP3, PTPRC, ARID5A, VAV1, KLF13, GSN, SYK, CSF1, ANXA7, SLC40A1, ATP4A, PLA2G15, AICDA, SCARF1, NPY1R, BCL6B,
ALG13, HBA1, SUZ12, GPR55, CD27, SMS, NCR1, IER3, BTK, TCF3, RUVBL2, SH2B3, TIPARP, CD247, NFATC1, MMP9, CD8A, SPTB, RRM2B, LCN2, FARSA, IRAK3, PRDX2, MPO, CORO1A,
E2F4, CNN2, RC3H1, CHD2, CXCR2, SH2B2, SIT1, ZP1, IGKC, ZAP70, CEBPE, FLT3LG, HSPG2, P2RX7, MAP4K5, IL20RB, MPZ, ZEB1, NOS2, RAF1, GCNT4, ZC3H12D, PRDX1, ZDHHC13, SCTR,
IL2RA, IKZF3, NFKBIB, USP42, CISH, TCF7, TBXT, HMGB3, BANK1, TMEM98, OTUD7B, ADGRB1, SLC29A3, SSBP2, EBF1, DGKZ, DZANK1, CD200, PTPN2, INPP4B, MYL12A, CRTAM, SLC35C1, TNFSF12, CBFA2T3,
WDR1, PRPSAP2, S1PR2, ITGB3, PIK3CD, PLCD1, HLA-DOA, MUC2, PTPN13, REL, TNF, GIMAP6, PPP5C, ARHGEF4, PAX1, PROX1, PCSK1, CR2, FUT4, GNRH1, BCL6, NPM1, RAG2, ETS1, CCR7,
LAMA4, PRKCD, BIRC3, TAP1, CDH5, TANK, PRKG1, PTPN6, PAWR, FLNA, CLEC10A, MAPKAPK2, STK4, CD4, SPI1, IL17F, LYN, ELMOD1, PAX5, CBFB, FOXP3, TLR8, IDE, HLA-A, XRCC5,
TNFRSF13B, GNPTAB, CXCL6, FCGR2B, ASXL1, MPZL2, FOXN1, ITGAM, ELF4, IL13RA1, CDKN1B, NGFR, POLB, TOMM5, ANPEP, IL9R, TOM1L2, CDKN2A, PIK3CG, MAP3K14, CD47, SLC11A2, RAC2, BNIP3L, ARL4D,
PLCG2, XBP1, SHARPIN, MIER1, TLR2, SIRT2, HPRT1, BBS5, CD19, PPIA, ARHGEF1, IL13, HLA-DQA1, NEDD9, RASSF5, NCOR2, LEPR, MAN2A1, SEPTIN8, ACSL3, CTSE, TCIRG1, RAG1, TNFRSF11A, IRF8,
TRAF3IP2, DOK3, SELP, DUSP1, UROS, FAS, IL33R, TMC6, RABGEF1, CSF1R, FOXO3, TNFRSF8, IL25, NFKB1, ZFP36, HCK, SOS1, LTB, MCM4, BCR, TNFSF15, TRIB1, PLAU, PTTG1, GHRHR,
NCOA3, HK1, STEAP3, GATA1, CD79B, SLC20A1, ENC1, ULK1, PDLIM7, PLA2G2D, TFRC, MPL, FGG, SPINK5, XPNPEP1, RNF168, LTA, EN1, NLRC3, ENTPD7, LSP1, NFATC2, MPI, ADGRF5, CPAP,
AGTR1, MED18, IGHM, FBN1, DKK2, CD74, DCK, ZNF175, STAT1, SUMF1, TBK1, TTC7A, CYLD, RGS3, SLC4A1, PEX3, LIG1, TWF1, EPS15, HYAL2, EPOR, ARID5B, KLF15, IL2RB, IL36RN,
CHST1, CCND3, PRMT3, CLCA1, PTPRJ, B2M, CDKN1A, ADGRE5, WTAP, PREX1, IL4R, CASP8, IL17A, KMT2E, SACK1G, ABRAXAS2, PARP14, EIF2B5, CD69, NQO2, TNFAIP3, SELPLG, VPREB1, CDKN2B, LAT2,
TNFSF13B, IL18, RHBDF2, IFNAR1, CREBBP, SETD5, CCR9, FES, IL17RA, C4A, KMT2A, CYBC1, KIT, GFUS, PRKAA1, PRKCH, PKNOX1, ASL, CD5, HLA-DQB1, IL4, ST6GAL1, TESPA1, MYD88, GIMAP1-GIMAP5,
RUNX2, LAT, PTGS2, LCAT, ANK1, MTUS1, AHSP, CCR4, NF1, ICAM1, SMC3, NBEAL2, USP25, SH3BP2, FARP2, FOS, DCC, NFKB2, CD40LG, BCL11A, MYB, MTSS1, PRKAG1, ADRM1, THRB,
GPRC5C, TGM2, MAPRE3, FGF2, MGAT2, SFTPD, MYSM1, PDCD1, BCL11B, BCLAF1, GSE1, IFNG, MADCAM1, RHBDF1, FGFR3, SAMD9L, AKR1A1, NDFIP2, USP21, SH2D1A, EGR1, TXNIP, LECT2, DGKA, BMAL1,
VHL, SGMS1, PRKDC, RGS13, CDS2, XRCC6, HELLS, TNFRSF10A, LIFR, MIR150, HMGN5, CD72, BST1, MAVS, GRAP2, APOE, LAIR1, MCPH1, DMTN, CLIC1, CERK, SMAP1, IRF1, VCP, HRG,
LGALS9B, SPTA1, TRIB2, MIR223, SPHK2, SELE, CXCR4, FLT3, IL6ST, PPM1D, SMAD3, BUB1, EGLN1, SIGLEC10, CD48, JAK1, TLX1, JAM3, ZBTB1, ZNF205, PTGDR2, BAK1, SETMAR, ID3, PTCH2,
CTNNA2

Set: increased hematopoietic cell number
greater than expected number of cells of the hematopoietic lineage (Mammalian Phenotype Ontology, MP_0011181)
Link: http://www.informatics.jax.org/searches/Phat.cgi?id=MP:0011181
